microRNA set: positive regulation of double-strand break repair (GO:2000781)
Species: Rattus norvegicus
Database: miEAA, GO Annotations indirect mature

microRNAs (6):
- rno-miR-138-5p
- rno-miR-140-5p
- rno-miR-200a-3p
- rno-miR-34a-5p
- rno-miR-93-5p
- rno-miR-9a-5p
